# small-subunit processome assembly

Organism: Drosophila melanogaster
Source: Gene Ontology annotations
Aspect: biological process
Evidence codes: IBA biological aspect of ancestor

The aggregation, arrangement and bonding together of proteins and RNA molecules to form a small-subunit processome.

Genes annotated directly: involved in, IBA (6):
CG6999, CG10993, CG32706, CG40813, CG32708, CG41562

Identifier: GO:0034462
Synonyms: small subunit processome assembly; SSU processome assembly
Parent terms: is a protein-RNA complex assembly; part of cytosolic small ribosomal subunit assembly
